calcium:manganese antiporter activity
Homo sapiens, Gene Ontology annotations

Catalysis of the reaction: Ca2+(in) + Mn2+(out) = Ca2+(out) + Mn2+(in).

Identifier: GO:0140983
Synonyms: manganese:calcium antiporter activity
Parent terms: is a manganese ion transmembrane transporter activity; is a calcium:monoatomic cation antiporter activity
Aspect: molecular function
Evidence codes: EXP inferred from experiment; IDA direct assay

Genes annotated directly (1):
- SLC30A10 (solute carrier family 30 member 10): enables, EXP PMID:25319704; EXP PMID:27226609; EXP PMID:27307044; IDA PMID:30755481

Complexes and other annotated entities (1):
- ZNT10 calcium-coupled manganese antiporter homodimer: enables, IDA PMID:30755481
